Disease: Sertoli-Leydig cell tumor
Species: Rattus norvegicus
Database: Rat Genome Database disease ontology annotations
Description: A sex cord-gonadal stromal tumor characterized by variable proportions of Sertoli cells, Leydig cells, primitive gonadal stroma and/or heterologous elements located in the ovaries and testicles.
Identifier: DOID:2997
Synonyms: androblastoma; Androblastomas; Arrhenoblastoma; Sertoli-Leydig cell tumors
Parent terms: is a sex cord-gonadal stromal tumor
Evidence codes: ISO sequence orthology

Genes annotated directly (3):
- Inha (inhibin subunit alpha): ISO PMID:17414107
- Tert (telomerase reverse transcriptase): ISO from ClinVar PMID:23348503
- Dicer1 (dicer 1 ribonuclease III): ISO from ClinVar PMID:17920623
